Transcription factor: Hlf (HLF transcription factor, PAR bZIP family)
Species: Mus musculus
Database: TFLink, small-scale evidence

Targets (3):
- Abcb1a (ATP-binding cassette, sub-family B member 1A): inferred by curator [TRRUST]; PMID 29087512, 18773899
- Epo (erythropoietin): inferred by curator [TRRUST]; PMID 29087512, 12606578
- Ikbkg (inhibitor of kappaB kinase gamma): inferred by curator [TRED]; PMID 17202159
